# Alexander disease

Organism: Homo sapiens
Source: Enrichr library Rare Diseases GeneRIF ARCHS4 Predictions
Set type: genes associated with a disease
Resource: https://www.ncbi.nlm.nih.gov/gene/about-generif

Genes (200):
SIGLEC9, LYN, ADGRE2, UNC93B1, KHNYN, PNPLA6, PICALM, FOSL2, ARAP1, ZC3H12A, SIGLEC1, GAK, BACH1, CCR1, PARP14, APOBR, TGOLN2, GRN, HCLS1, LRP10, GNAI2, ARRB2, FCGRT, TMEM127, TRAPPC10,
TLR2, NLRC5, CTSS, CTSZ, SUSD6, CFLAR, RNF213, DNM2, STX11, MGAT1, LILRB4, BCL6, LAMP1, RNF19B, TLR4, GMIP, ELL, IL13RA1, EFHD2, CSF1R, FCGR2B, ZNFX1, ANXA11, BCL3, ITGAX,
PTAFR, RELB, TNIP1, TNFRSF1B, MYO9B, TLR8, SOD2, STAT6, FGR, RAPGEF1, CD68, NCKAP1L, MSN, SUN2, MAPKAPK2, GNS, PLCB2, DOCK2, EHBP1L1, PREX1, N4BP1, PLEKHO2, SLC43A2, TCIRG1, MYH9,
SLC15A3, SECTM1, LILRB2, TBC1D2B, ARHGEF2, TNFRSF14, ACSL1, OGFRL1, DDX60L, NPL, NCF1B, NINJ1, VASP, NOD2, ADAM8, TOM1, HCK, APOL6, CYBB, TYK2, DENND5A, ITGAM, STK40, NCF2, SBNO2,
GBP2, NFKB2, TYMP, CASP5, RIPK1, SQOR, RASSF2, CEBPB, MVP, CYTH1, OSCAR, TAP1, IL4R, SPI1, IGF2R, SIRPA, PTPRE, TRAF1, C5AR1, PFKFB3, HLA-E, NCF1, EHD1, AOAH, IL6R,
AMPD3, SLC6A6, AQP9, TMBIM1, FMNL1, PLEKHO1, FURIN, CD4, HLA-A, ARHGAP30, NIBAN1, MX2, ARHGAP31, TNFAIP2, IFNGR2, RNF149, LITAF, NAMPT, MOB3C, KLF13, NUCB1, PIK3AP1, THEMIS2, NOTCH2, DTX3L,
ADGRE5, TICAM1, LAPTM5, MCL1, HELZ2, AP5B1, HLA-B, CHST11, TNFRSF1A, TEP1, PTPRJ, OGFR, ZNF710, NADK, WIPF1, IRF1, PPP1R18, GRINA, MAP3K3, TLR1, PLAUR, RXRA, PILRA, LILRB3, EMILIN2,
IL17RA, LCP1, ELF4, MYO1F, MPEG1, TRIM25, ICAM1, PACSIN2, SMAP2, MAN2B1, RPS6KA1, ARHGAP27, PRKCD, PSAP, ARHGEF11, PIK3R5, ISY1-RAB43, IL10RA, CHST15, CYTH4, TLN1, ALOX5, RAB35, CSF2RB, LGALS9
